Cell type: Endothelial cell, Renal glomerulus
Species: Homo sapiens
Database: CellMarker 2.0
Cell Ontology: CL:0000115
Papers: Connectivity Mapping Identifies BI-2536 as a Potential Drug to Treat Diabetic Kidney Disease. Diabetes 2020 (PMID 33067313)
Tissue: Renal glomerulus
Condition: normal

Marker genes (1):
- PECAM1 (platelet and endothelial cell adhesion molecule 1): reported as CD31; experiment (PMID 33067313)
